Organism: Homo sapiens
Source: Harmonizome
Protein-protein interactions from low-throughput or high-throughput studies aggregated by Pathway Commons from the following databases: Reactome, NCI Pathways, PhosphoSite, HumanCyc, HPRD, PANTHER, DIP, BioGRID, IntAct, BIND, Transfac, MiRTarBase, Drugbank, Recon X, Comparative Toxicogenomics Database, and KEGG

## NALCN
sodium leak channel, non selective. NALCN forms a voltage-independent, nonselective, noninactivating cation channel permeable to Na+, K+, and Ca(2+). It is responsible for the neuronal background sodium leak conductance (Lu et al., 2007 [PubMed 17448995]).[supplied by OMIM, Mar 2008] (NCBI Entrez Gene Database, 259232)
Genes: CHRM3

## LYRM2
LYR motif containing 2.  (NCBI Entrez Gene Database, 57226)
Genes: NRF1, UBC

## ARHGAP42
Rho GTPase activating protein 42.  (NCBI Entrez Gene Database, 143872)
Genes: VAV1, VAV2, VAV3

## SEL1L3
sel-1 suppressor of lin-12-like 3 (C. elegans).  (NCBI Entrez Gene Database, 23231)
Genes: FBXO6, TUBB3, TUBB4A, UBC, VCL

## REXO1
REX1, RNA exonuclease 1 homolog (S. cerevisiae).  (NCBI Entrez Gene Database, 57455)
Genes: ELAVL1, PAFAH1B2, RLIM, TCEA1, ELOA

## PPP1R27
protein phosphatase 1, regulatory subunit 27.  (NCBI Entrez Gene Database, 116729)
Genes: NRF1, PPP1CA, UBC

## ZNF789
zinc finger protein 789.  (NCBI Entrez Gene Database, 285989)
Genes: UBC

## TBC1D3
TBC1 domain family, member 3.  (NCBI Entrez Gene Database, 729873)
Genes: CDC42, RAB5A, RAC1, YWHAE

## KRTAP19-5
keratin associated protein 19-5.  (NCBI Entrez Gene Database, 337972)
Genes: CDC20, YWHAG

## KCTD16
potassium channel tetramerization domain containing 16.  (NCBI Entrez Gene Database, 57528)
Genes: UBC

## REXO4
REX4, RNA exonuclease 4 homolog (S. cerevisiae).  (NCBI Entrez Gene Database, 57109)
Genes: ESR1, ESR2, HNF4A, SIRT7, UBC

## KRTAP11-1
keratin associated protein 11-1.  (NCBI Entrez Gene Database, 337880)
Genes: CDKL2, ELF3, FRY, ZDHHC17

## SLC39A11
solute carrier family 39, member 11.  (NCBI Entrez Gene Database, 201266)
Genes: FAM241B, EGFR, ELAVL1, UBC

## ZNF878
zinc finger protein 878.  (NCBI Entrez Gene Database, 729747)
Genes: UBC

## SYNDIG1
synapse differentiation inducing 1. This gene encodes a protein that belongs to the interferon-induced transmembrane family of proteins. A similar protein in rat is thought to regulate the development of excitatory synapses. [provided by RefSeq, Jul 2013] (NCBI Entrez Gene Database, 79953)
Genes: PFDN1

## CCDC159
coiled-coil domain containing 159.  (NCBI Entrez Gene Database, 126075)
Genes: COIL

## TMEM194B
transmembrane protein 194B.  (NCBI Entrez Gene Database, 100131211)
Genes: UBC

## ZNF594
zinc finger protein 594.  (NCBI Entrez Gene Database, 84622)
Genes: GOLGA2, UBC

## KCTD14
potassium channel tetramerization domain containing 14.  (NCBI Entrez Gene Database, 65987)
Genes: UBC

## FER1L6
fer-1-like family member 6.  (NCBI Entrez Gene Database, 654463)
Genes: UBC

## ERI3
ERI1 exoribonuclease family member 3.  (NCBI Entrez Gene Database, 79033)
Genes: CENPO, NRF1, TTK, UBC

## NXPE3
neurexophilin and PC-esterase domain family, member 3.  (NCBI Entrez Gene Database, 91775)
Genes: APP

## ATP13A1
ATPase type 13A1.  (NCBI Entrez Gene Database, 57130)
Genes: ARHGEF5, GLP1R, UBC

## ONECUT2
one cut homeobox 2. This gene encodes a member of the onecut family of transcription factors, which are characterized by a cut domain and an atypical homeodomain. The protein binds to specific DNA sequences and stimulates expression of target genes, including genes involved in melanocyte and hepatocyte differentiation. [provided by RefSeq, Jul 2008] (NCBI Entrez Gene Database, 9480)
Genes: KDM5B

## RAB30
RAB30, member RAS oncogene family.  (NCBI Entrez Gene Database, 27314)
Genes: EIF5A2, HNF4A, SMAD1, UBC

## ZNF415
zinc finger protein 415.  (NCBI Entrez Gene Database, 55786)
Genes: UBC

## NAIF1
nuclear apoptosis inducing factor 1.  (NCBI Entrez Gene Database, 203245)
Genes: INTS3, INTS5, INTS6, TERF2, TERF2IP

## IGSF5
immunoglobulin superfamily, member 5.  (NCBI Entrez Gene Database, 150084)
Genes: LNX1, LNX2, MAGI1

## ZNF337
zinc finger protein 337. This gene encodes a zinc finger domain containing protein. The function of this protein has yet to be determined. Alternative splicing results in multiple transcript variants. [provided by RefSeq, Mar 2014] (NCBI Entrez Gene Database, 26152)
Genes: ATP5F1C, CCDC85B, COMMD3

## ZFP69B
ZFP69 zinc finger protein B.  (NCBI Entrez Gene Database, 65243)
Genes: NRF1


Collection: Pathway Commons Protein-Protein Interactions
